Organism: Homo sapiens
Source: Harmonizome dataset CCLE Cell Line Proteomics
Set type: cell line
Association: gene-cell line associations by differential expression of genes across cell lines
Measurement: protein expression by mass spectrometry

Genes (343):
CTAGE1, PROX1, DYNLL2, ADAP1, PLXDC2, DPH6, DIPK1A, ABITRAM, TMPRSS4, SLC6A6, DMAC1, CKAP2, DDAH1, TSLIG3B, LZIC, KRT85, DPP8, NELL2, AP5S1, CTDSP1, PRKCSH, SH3RF1, SPAG7, BLM, STARD9,
GPCPD1, COX16, MARCHF6, XPR1, AGAP1, WDR73, IGFBP4, SDHAF2, STAM, EIF4G1, LPGAT1, CDC45, GCAT, MLF2, RAP2B, CUL9, ARSB, TRAF3, FUBP1, ATAD3C, APOBEC3B, TMX4, USP1, EIF2S2, PPP1R12A,
PALLD, LEO1, MYH3, RAB9A, EDC4, FAM120A, NOB1, UBFD1, POLD2, MATR3, LIN9, RPL21, PUF60, GPR108, PLXNB2, H2AX, PPIA, PFKP, TAMM41, MACF1, GPALPP1, SDCBP2, UBTD2, ACTN1, RTN4IP1,
EIF5A, SLC39A10, NUP160, LGALS3BP, POC1B-GALNT4, KDM1B, PDE4DIP, BIN1, AK4, PHLDA2, PPHLN1, CBX4, PHPT1, IL16, GATD1, PHACTR4, EPRS1, CYC1, ROCK2, ATXN3, NKAPD1, ZNF48, PNN, CCDC174, ATG14,
CAMKK2, SLC25A52, TFDP1, ACBD3, OARD1, RBM23, DAB2IP, HLA-B, MED19, EEPD1, CHD1, OGFOD1, AP1G1, AAMP, NOAZFP, FLOT1, STK38, DDAH2, EIF2B4, ARHGAP31, PET100, FNTB, CIB1, DGKH, FAM162A,
ITSN1, ATAD2, DGKZ, NUP188, PICALM, HNRNPU, SEL1L3, CYRIA, STRIP2, NCKIPSD, ADGRL2, BOLA2, BSDC1, RABGAP1L, SOWAHC, SEC16A, ABL1, S100A2, OSTC, SETD1A, APOOL, HNRNPR, RPP25L, PTGES, PALM2AKAP2,
CYTH1, CROCC, EXOC8, ZBED4, SPOCK1, GTF2H3, LRP1B, BTF3, LHPP, EIF4ENIF1, HECTD4, ZNF580, DCAF7, NUP37, YTHDF1, ERCC4, MINPP1, PITRM1, DIP2C, MT1L, RAB3IL1, HNRNPA3, CHMP3, PGK1, MAPRE2,
CALU, DLD, PPT2, IDE, TALDO1, LYPLA2, ROMO1, RPS6KB2, ATXN7L3B, ZC2HC1A, TFPT, CDK13, XPO6, MARK1, NPLOC4, VAPA, SDHAF4, TMED5, XPO1, SYS1, CEBPG, AGPAT4, PRR14, TCL1A, HSDL1,
TSPAN9, ZFHX4, FEM1B, CIRBP, HMOX2, RPA2, PPP4R3B, WEE1, ALDOC, CCDC150, COL14A1, ELP2, GSTP1, KLHDC2, WRAP53, SRP68, FH, DYNLT3, EPC2, ELP1, RNF168, RPE, YARS1, PGAM1, EEF1B2,
CD36, PTEN, GGA1, RPS10, NUP93, SMARCAL1, TOPORS, GFM1, FBXO45, MDN1, WDR7, KANK1, BCL11A, ATP2B1, ILKAP, MAP7D3, UBAP1, CEP89, FOXE1, PSMD2, CEP41, SPIN1, ANKRD17, TFAP2A, ZC3H8,
ANO10, ATOX1, PRP4K, MOCS2, CTNND1, CDC23, IMPDH2, BCL2L11, ACIN1, XYLB, TYW3, RRP8, CALR, RAVER1, MANEAL, STAP2, ZNF143, ITGB1, AKTIP, RAP1GDS1, MAP2K7, MSI2, AFDN, ACP6, CCT8,
LAPTM4B, CDC26, IARS2, FER1L4, AP3B1, SUMO2, STRN3, FAHD1, TTC3, MRPL28, KRT80, LSM4, VCP, PDSS1, ACADSB, PMF1, KRT6B, EXOSC8, PATJ, SZT2, SRCAP, ALG9, TPP1, DSTYK, GRN,
NUCKS1, WDR89, ITFG1, ASAH1, PEX19, CNOT10, KLF4, CST3, PTRHD1, CD82, HMG20A, RNASEL, TPRG1L, RANBP2, TNFRSF10B, POLR3E, ATP1A1, FBLIM1, SAMD4A, KMT2D, TAGLN2, ACLY, DIP2A, RFX1, HSCB,
RERE, KTI12, TSPAN31, UNG, FARP2, AP4E1, GNL2, F11R, NUF2, BICDL2, NAA15, KRT6A, CLASP2, UBE2N, XRCC6, TMED9, ELP6, MPDU1

Gene list: IGR39_SKIN
Melanoma cell line (Cancer Cell Line Encyclopedia)
Link: https://depmap.org/portal/cell_line/IGR39_SKIN
